Organism: Homo sapiens
Source: Enrichr library BioPlex 2017
Set type: proteins that physically interact with the named protein or belong to its complex
Resource: http://bioplex.hms.harvard.edu/

Genes (14):
TMT1B, RPS6KA1, AP3S1, PI4K2A, RAP1GDS1, MCU, RPS6KA2, RHOA, ATP12A, SLC26A6, RPS6KA3, OMA1, MYF6, FBXL18

Set: IRGC
